Gene list: Tetany
Species: Homo sapiens
Database: Harmonizome dataset DisGeNET Gene-Disease Associations
Description: A disorder characterized by muscle twitches, cramps, and carpopedal spasm, and when severe, laryngospasm and seizures. This condition is associated with unstable depolarization of axonal membranes, primarily in the peripheral nervous system. (Human Phenotype Ontology, HP_0001281)
Link: https://www.disgenet.org/browser/0/1/0/C0039621
Set type: disease
Association: gene-disease associations curated from genetic association studies
Measurement: genetic association by data aggregation from genome-wide association and other genetic association studies

Genes (24):
UFD1, COMT, CYP2R1, RREB1, PTH, GNAS, SLC12A1, CNNM2, SEC24C, CYP27B1, KCNJ1, TBX1, GP1BB, TBCE, ARVCF, GCM2, HIRA, AKAP5, JMJD1C, CASR, TRPM6, TCIRG1, SLC12A3, CLDN16
